# HOXA4 (homeobox A4)

Organism: Homo sapiens
Source: TFLink, small-scale evidence

Targets (1):
- TH (tyrosine hydroxylase): inferred by curator [TRED, TRRUST]; PMID 17202159, 12670698, 29087512
